# GAS6-AS1 (GAS6 antisense RNA 1)

Organism: Homo sapiens
Source: LncTarD

Positively regulated targets (1):
- SETD1A (SET domain containing 1A, histone lysine methyltransferase): Breast cancer, ceRNA(miR-324-3p), cell proliferation(+);cell migration(+);cell invasion(+);apoptosis process(-);PI3K/AKT signaling pathway(+); PMID 33223203

Negatively regulated targets (1):
- GAS6 (growth arrest specific 6): Non-small cell lung cancer, prognosis(+);cancer progression(-); PMID 23979857, 25491133
